# antigen processing and presentation of endogenous peptide antigen via mhc class ib via er pathway, tap-dependent

Organism: Homo sapiens
Source: Harmonizome dataset GO Biological Process Annotations
Set type: biological process
Association: gene-biological process associations from curated gene annotations
Measurement: association by literature curation

The process in which an antigen-presenting cell expresses a peptide antigen of endogenous origin on its cell surface in association with an MHC class Ib protein complex following intracellular transport via a TAP (transporter associated with antigen processing) pathway. The peptide is typically a fragment of a larger endogenous protein which has been degraded within the cell and is dependent on TAP transport from the cytosol to ER for association with the MHC class Ib molecule. Class Ib here refers to non-classical class I molecules, such as those of the HLA-E gene family. (Gene Ontology, GO_0002489)

Genes (2):
- ABCB5 (ATP binding cassette subfamily B member 5)
- TAP2 (transporter 2, ATP binding cassette subfamily B member)

Link: http://amigo.geneontology.org/amigo/term/GO:0002489
